GO term: thyrotropin-releasing hormone receptor activity
Species: Sus scrofa
Database: Gene Ontology annotations
Description: Combining with thyrotropin-releasing hormone to initiate a change in cell activity.
Identifier: GO:0004997
Parent terms: is a G protein-coupled receptor activity
Aspect: molecular function
Evidence codes: IBA biological aspect of ancestor; IEA electronic annotation

Genes annotated directly (2):
- LOC100738769 (thyrotropin-releasing hormone receptor-like): enables, IEA; IBA
- TRHR (thyrotropin releasing hormone receptor): enables, IEA; IBA
